transverse myelitis
Homo sapiens, Rat Genome Database disease ontology annotations

A myelitis that is characterized by a band-like sensation across the trunk of the body, with sensory changes below.

Identifier: DOID:0080743
Synonyms: acute transverse myelitis; Demyelinative Myelitis; Necrotizing Myelitis; Paraneoplastic Myelitis; Postinfectious Myelitis; Postvaccinal Myelitis
Parent terms: is a myelitis; is a Nervous System Paraneoplastic Syndromes; is a Demyelinating Autoimmune Diseases, CNS
Child terms with annotated genes: neuromyelitis optica (17)
Evidence codes: IAGP association of genotype and phenotype; IDA direct assay; IEP expression pattern

Genes annotated directly (3):
- AQP4 (aquaporin 4): IDA PMID:21771203; IDA PMID:23999580
- IL6 (interleukin 6): IEP PMID:20128675
- VPS37A (VPS37A subunit of ESCRT-I): IAGP from ClinVar PMID:25741868

Further genes annotated to more specific terms (15):
CD59, CHI3L1, CHIA, CHIT1, GFAP, HLA-DQB1, HLA-DRB1, IL21, IL32, MBP, MMP9, MOG, NEFH, NEFL, S100B
